HDAC4 (Homo sapiens): relations recorded in MSigDB transcription factor motif sets

HDAC4 has its expression controlled by CEBPA; CUX1; FOXN1; HNF4A; HOXA4; HSF1; IRF1; IRF2; IRF8; MAZ; MEF2A; NR1H3; PPARA; REPIN1; RFX1; RXRB; STAT1; STAT2; TFAP4; ZEB1.